Organism: Rattus norvegicus
Source: Wikipathways, Enrichment Map gene sets

Genes (31):
Eefsec Selenot Sephs1 Crem Selenbp1 Dio2 Sars2 Selenos Gpx6 Fos Dio1 Gpx3 Dio3 Selenok Txnrd2 Selenof Rpl30 Nfe2l2 Nfkb1 Selenoo Rela Selenop Jun Fabp1 Sars1
Selenoi Selenov Trnau1ap Selenow Sp3 Msrb1

Pathway: Selenium metabolism selenoproteins
Identifier: WP1293
